SIN3A (Homo sapiens): relations recorded in MSigDB transcription factor motif sets

SIN3A has its expression controlled by AR; E2F1; EGR2; EGR4; FOXA2; FOXD1; FOXF2; FOXJ1; FOXO1; GATA1; GTF2A1; GTF2A2; MAZ; NHLH1; REL; RELA; RFX1; RUNX2; SP1; SRF; STAT1; TCF3; TEAD1; TFAP4; TFDP1.
SIN3A has its expression controlled by VDR.